Organism: Mus musculus
Source: miEAA, GO Annotations indirect mature

microRNAs (26):
mmu-miR-466n-3p mmu-miR-7a-5p mmu-miR-466i-5p mmu-miR-7b-5p mmu-miR-466f-3p mmu-miR-155-5p mmu-miR-466l-5p mmu-miR-297b-3p mmu-miR-669m-3p mmu-miR-466d-3p mmu-miR-466a-3p mmu-miR-327 mmu-miR-150-5p mmu-miR-466e-3p mmu-miR-467g mmu-miR-362-3p mmu-miR-1897-3p mmu-miR-134-5p mmu-miR-363-5p mmu-miR-466k mmu-miR-329-3p mmu-miR-466d-5p mmu-miR-669f-3p mmu-miR-467f mmu-miR-466i-3p
mmu-miR-1902

microRNA set: myeloid cell development (GO:0061515)
